Organism: Homo sapiens
Source: Human Phenotype Ontology gene annotations

Genes with this phenotype in their diseases (3):
- EMILIN1 (elastin microfibril interfacer 1): arterial tortuosity-bone fragility syndrome (OMIM:620908, 3/6)
- B3GALT6 (beta-1,3-galactosyltransferase 6): Ehlers-Danlos syndrome, spondylodysplastic type, 2 (OMIM:615349, 4/4); spondyloepimetaphyseal dysplasia with joint laxity, type 1, with or without fractures (OMIM:271640, 2/5)
- FKBP14 (FKBP prolyl isomerase 14): Ehlers-Danlos syndrome, kyphoscoliotic type, 2 (OMIM:614557, 7/7)

Further genes annotated to more specific terms (7):
COMP, DOT1L, FGFR3, LMX1B, MEFV, PPIB, TNFRSF1A

Phenotype: Large joint hypermobility
The capability that a large joint (or a group of joints) has to move, passively and/or actively, beyond normal limits along physiological axes. Large joints include shoulders, elbows, hips, knees, and ankles.
Identifier: HP:0430047
Parent terms: is a Joint hypermobility
Child terms with annotated genes: Knee joint hypermobility (5); Hip joint hypermobility (3)
